Plasmacytoid Dendritic Cell, human - Bone Marrow
Homo sapiens, Enrichr library HuBMAP ASCTplusB augmented 2022

Set type: marker genes of a cell type
Resource: https://hubmapconsortium.github.io/ccf-asct-reporter/

Genes (103):
AGRN AHDC1 ANKRD52 ANO8 ATXN7L3 BBS5 BCL9L BTBD6 CASK CD2 CD247 CD3E CD8A CD8B CNOT12 CNTNAP1 CTIF CTSK CYBB DGKQ DNAJB2 EPHX1 EVI5L FAM219A FBXO31
FKRP GNLY GZMA GZMB GZMH HIRA IGF2R IGHA1 IGHV3-23 IGHV3-7 IGKC IGKV1-5 IGKV3-11 IGKV3-20 IGLV1-51 IL2RB IQCE ITPKC JCHAIN KATNIP KCTD2 KIF1C KLHL22 LLGL1 LSM14B
MAP3K10 MAPKBP1 MARK4 MEGF8 MIDN MS4A1 NAB2 NACC1 NFE2L1 NOP9 NPHP4 NUMBL P2RY10 PBX2 PDE8A PGAP6 PIP5K1C PLCB3 PLCD1 PLD2 PLEC POFUT2 PPARD PPP1R12C PPP1R37
PPP1R9B PRF1 RAB11FIP3 RETSAT RPS6KA4 SERPINF1 SH3BP5L SKI SLC12A4 SLC39A7 SLC9A1 SLX4 SNAPC4 SP140 STS TADA2B TAOK2 TBX21 TECPR2 TESK1 TIGIT TMEM63B TRAF4 USP35 VEGFA
WDR81 ZFAT ZMIZ2
